# NOR-BINALTORPHIMINE

Organism: Homo sapiens
Source: DGIdb

Targets (4):
- EHMT2 (euchromatic histone lysine methyltransferase 2): DTC
- OPRD1 (opioid receptor delta 1): inhibitor; GuideToPharmacology
- OPRK1 (opioid receptor kappa 1): inhibitor; DTC, GuideToPharmacology
- OPRM1 (opioid receptor mu 1): inhibitor; GuideToPharmacology
